# Education

Organism: Homo sapiens
Source: Enrichr library PhenGenI Association 2021
Set type: genes mapped to variants associated with a trait
Resource: https://www.ncbi.nlm.nih.gov/gap/phegeni

Genes (307):
SDCCAG8, SNX25P1, ACKR1, MON1B, ITPR3, RBM8B, RPS23P3, PDIA6, RPL6P25, PRPSAP2, NYAP2, PPIAP33, PRR16, EFL1, HNRNPA1P60, MRPS30, FZD7, SNX7, CLIC4P1, CALN1, LONRF2, DPYD-AS2, OGA, IGBP1P5, RPL23AP44,
RBM23, CRYZL1, DDX27, NRXN1, LOC101929512, SEMA6D, EIF4EBP2P3, DCC, BICC1, LOC101927078, BACE2, PHB1P4, DMAC1, APBA1, RDH5, LINGO1, SHISA6, HNRNPA1P38, RBM6, EFNA5, DPP4, RPS17P8, AK5, NMD3, SPRED2,
SLC6A15, FOXP1, CSGALNACT1, GJC3, PRSS56, NUP205, BMP7, SAMD9, ARMH3, CD248, DISC1FP1, PHKA1P1, LRRTM3, SHANK3, BCL11A, SPINK8, LOC101928961, NFU1P2, ARHGAP15, LINC01619, FBXL17, PLXNB1, IP6K2, LOC101929592, ATF7IP,
UBE2WP1, PLCL1, TYW1B, CASC15, RPL31P12, PLK2, TTLL11, ELOVL3, LINC00702, HCN1, LRP1B, ATP5PDP3, CD55, PPFIA2, DCN, LRRC14, TPRA1, PPIA, DCAF1, H2BC10, SBNO1, ITSN1, MIR5702, NBAS, LOC102724552,
RPL26P21, CELF4, NFIX, LOC100506085, DNAJB2, THSD7A, ZMAT4, STMND1, MIR4785, ATXN1, DIS3L, TOX, RPL12P40, FLJ31662, BTC, MIR2113, NTRK2, MIR4719, CALM2P1, SLC22A15, TMSB10P1, RNA5SP30, TET2, ATXN2L, ISX,
NEGR1, TSC22D4, MIR1233-2, POU6F2, ZFTRAF1, PRR23E, ZFAT, CDK2AP1, GBF1, FOXO6, IP6K1, MIR6078, PCDH17, SLC4A10, STK33P1, LINC01559, STRBP, PGAM1P1, ZMIZ2, VRK2, LOC102724284, HNRNPA1P43, RNF123, TANK, HTATIP2,
KRT8P21, MAML3, MIR4307, RHOA, JMJD1C, BARHL2, CASC17, MSANTD1, MAPKBP1, GLULP6, IWS1, CTAGE16P, ALKAL2, NFIB, DELEC1, B3GALNT1, CTNNA3, GBX2, RIN1, LOC101927335, CEP170, FAM120A, CDH10, GRIN2A, MIR4275,
FNIP2, NMS, ESR1, MIR4793, FARP1, RASGRF1, CENPC, CRB2, CAMKV, CALU, USP4, H4C8, CDK15, RPS26P13, RECQL4, DBX1, RN7SL7P, STK24, SEMA3F, MAP4, MIR137HG, GABRR1, PTPRF, LOC101928743, BLOC1S1-RDH5,
NTM, MDM4, RPS17P15, LINC01551, MEF2C, LINC01108, BTN1A1, DENND4A, PRDM9, MIR9-2HG, RHOT1, SUMO2P2, GJD2, MMS22L, PHKBP2, ARPC3P1, LINC00474, PRKD1, AFF3, RNA5SP267, NKX2-1-AS1, C4BPAP2, PTN, CAMK1D, PTMAP6,
EMP1, WWOX, NPAS2, HTR1A, MIR924HG, SALL3, IKZF4, KCNMA1, CELSR3, LOC730100, ST3GAL3, FBN1, AREG, PPP2R2D, LRRIQ3, PDCL3, PPM1A, SMARCA2, CDH4, PDE10A, ETV1, TFDP1P1, RNA5SP279, WDR45BP1, RERE,
SMIM15-AS1, MIR4318, TEAD1, ISCA1P1, EIF2S2P7, ARID2, LHFPL3, MED26, ZSWIM6, RPL6P17, SNAP25, THAP12P2, CPA6, ZNF280D, LDB1, TJP2, NOVA1, IHO1, IP6K3, SLC14A2, RNA5SP375, ARIH2, CADM2, SALL1, DGKI,
SATB2, FOXP2, LARGE-AS1, GDI2P2, ASB18, MIR4432, ARPC3P2, KCNQ5, PITX3, RNU7-51P, EXOC4, LAMA2, NANOGNBP1, LINC01029, VGLL3, ELOVL7, KCNJ3, TRE-CTC4-1, GPX1, MIR1302-7, SNORD3P3, RBM5-AS1, LOC400800, SDHDP2, GPM6A,
ERBB3, MIR1296, LRRN2, SKOR2, RD3, SLC30A1, LINC01104
